ESR1-21235772-MCF-7-HUMAN
Homo sapiens, Harmonizome dataset ChEA Transcription Factor Binding Site Profiles

Study: PMID:21235772
Set type: transcription factor binding site profile
Association: gene-transcription factor binding site profile associations from low-throughput or high-throughput transcription factor functional studies
Measurement: association by data aggregation

Genes (225):
ABAT, ABCA1, ABCC5, ACOX3, ADGRE5, ADGRG6, ADORA1, AFAP1L2, AGO2, ANKRD13D, ARPP19, ARRDC2, ATF3, ATP1B1, ATP2C2, ATP6V0A4, B4GALT1, BANP, BASP1-AS1, BCL3, BMF, BMP7, C1orf21, C1QTNF6, C6orf141,
CA12, CACNG6, CALCR, CALML5, CAP2, CAPN5, CAPN8, CBL, CCDC117, CCN5, CD44, CDCA7, CELSR2, CEMIP, CGN, CHD9, CLCF1, CLDN23, CLDN9, CMSS1, CNST, CORO2A, CRABP2, CRISPLD2, CROT,
CSRNP1, CTSD, CYP1A1, CYP1B1, CYSRT1, DAB2, DCAF4, DCDC2, DENND2C, DEPTOR, DHRS2, DHRS3, DLL1, DNAJB6, DNAJC12, DOK7, DSCAM, EDN1, EFHD1, EFNA1, EFR3B, ELF3, ELOVL6, ENC1, EPHA2,
EPS15L1, FAM174B, FAXDC2, FGF18, FKBP4, FOXD2, FREM2, FRMD6, FXR1, GAB2, GDF15, GFRA1, GHR, GINS3, GLA, GLB1L2, GNA14, GOLPH3L, GPHN, GPRC5C, GRAMD1A, GREB1, GRM4, H3-3B, HCAR1,
HES1, HOXC13, HS6ST2, HSPB8, ICAM3, IER2, IGFBP4, IL17RB, IRF2BPL, IRS2, ISG20, ITPRID2, JUNB, KIAA0513, KRT13, KRT15, LARS1, LHX6, LINC02875, LMCD1, LOC145837, LOC284379, LRRC8E, MACF1, MALL,
MAOA, MAPT, MICB, MIDN, MREG, MYB, MYEOV, N4BP3, NAV2, NDRG1, NFIC, NRIP1, NT5C2, OSBPL7, PCSK6, PCTP, PDZK1, PHAX, PHLDB1, PIGB, PKIB, PKNOX1, PLAC1, PLEKHB2, PLEKHF1,
PLEKHH2, PLOD2, PNPLA7, PODXL, PPL, PRKCD, PTP4A2, RAB26, RAB31, RAPGEFL1, RASEF, RBM4, RCAN1, RERG, RET, RND1, RNF207, RPE, RPRM, SALL4, SEMA3E, SFXN2, SGK3, SH3BP4, SIK1,
SLC16A9, SLC22A23, SLC29A1, SLC2A1, SLC39A8, SLCO2A1, SLIT2, SLITRK4, SNX29, SOX3, SPIRE2, SPRING1, SPRY4, ST3GAL1, STC2, SVIL, SYBU, SYTL4, TACC1, TDRD1, TFF1, TGFBI, TGFBRAP1, TIA1, TM4SF1,
TMED10, TMEM64, TNFRSF11B, TNFRSF12A, TNS3, TOM1L2, TOP1, TPD52L1, TSC22D3, TUFT1, UBR5, UNC13D, USP10, VAMP5, VASN, VTCN1, VWF, WDR83, WNT10B, WWP2, XBP1, XRCC5, ZCCHC8, ZNF106, ZNF365
